# MAZ (MYC associated zinc finger protein) (part 5 of 7)

Organism: Homo sapiens
Source: GTRD 20.06
Method: at least one ChIP-seq meta-cluster of the factor in the promoter, -1000 to +100 bp from the transcription start site

Bound genes, continued:
KL KLC1 KLC2 KLC3 KLC4 KLF10 KLF11 KLF13 KLF14 KLF15 KLF16 KLF2 KLF2-DT KLF3 KLF4 KLF4P1 KLF5 KLF6 KLF7 KLF8 KLHDC1 KLHDC10 KLHDC2 KLHDC3 KLHDC4
KLHDC8A KLHDC8B KLHDC9 KLHL11 KLHL12 KLHL13 KLHL14 KLHL17 KLHL18 KLHL2 KLHL20 KLHL21 KLHL22 KLHL24 KLHL25 KLHL26 KLHL27 KLHL28 KLHL3 KLHL32 KLHL36 KLHL42 KLHL5 KLHL6-AS1 KLHL7
KLHL8 KLHL9 KLK1 KLK10 KLK13 KLK2 KLK3 KLK8 KLKP1 KLLN KLRC1 KLRG1 KLRG2 KMT2A KMT2B KMT2C KMT2D KMT2E KMT5A KMT5B KMT5C KNDC1 KNG1 KNL1 KNOP1
KNTC1 KPNA1 KPNA2 KPNA3 KPNA4 KPNA5 KPNA6 KPNB1 KPNB1-DT KPTN KRABD2 KRABD3 KRABD4 KRABD5 KRAS KRCC1 KREMEN1 KREMEN2 KRI1 KRIT1 KRR1 KRT15 KRT17 KRT18 KRT18P13
KRT18P18 KRT18P27 KRT18P29 KRT18P34 KRT18P35 KRT18P55 KRT18P67 KRT19 KRT19P3 KRT2 KRT23 KRT3 KRT36 KRT37 KRT4 KRT42P KRT7 KRT7-AS KRT73-AS1 KRT75 KRT79 KRT8 KRT80 KRT81 KRT86
KRT8P12 KRT8P25 KRT9 KRTAP10-3 KRTAP10-5 KRTAP10-7 KRTAP19-4 KRTAP20-2 KRTAP5-5 KRTAP5-AS1 KRTAP6-1 KRTCAP2 KRTDAP KSR1 KSR2 KTI12 KTN1 KTN1-AS1 KXD1 KYAT1 KYAT3 L1CAM L1CAM-AS1 L2HGDH L3HYPDH
L3MBTL1 L3MBTL2 L3MBTL3 L3MBTL4 L3MBTL4-AS1 LACC1 LACTB LACTB2 LACTB2-AS1 LAD1 LAGE3 LAIR1 LAMA1 LAMA2 LAMA3 LAMA4 LAMA5 LAMB1 LAMB2 LAMB3 LAMB4 LAMC1 LAMC2 LAMC3 LAMP1
LAMP2 LAMP3 LAMTOR1 LAMTOR2 LAMTOR3 LAMTOR4 LAMTOR5 LAMTOR5-AS1 LANCL1 LANCL2 LANCL3 LAP3 LAPTM4A LAPTM4B LARGE-AS1 LARGE1 LARGE1-AS1 LARGE2 LARP1 LARP1B LARP4 LARP4B LARP4B-DT LARP6 LARP7
LARS1 LARS2 LAS1L LASP1 LAT2 LATS1 LATS2 LAX1 LAYN LBH LBR LBX1 LBX1-AS1 LCA5 LCA5L LCDR LCE3A LCE3D LCE6A LCEP1 LCIIAR LCK LCMT1 LCMT1-AS1 LCMT1-AS2
LCN1 LCN8 LCNL1 LCOR LCORL LCP1 LCT LCTL LDAF1 LDAH LDB1 LDB2 LDB3 LDHA LDHAL6B LDHB LDHC LDHD LDLR LDLRAD3 LDLRAD4 LDLRAP1 LEF1 LEF1-AS1 LEFTY1
LEKR1 LEMD1 LEMD2 LEMD3 LENEP LENG1 LENG8 LENG8-AS1 LENG9 LEO1 LEPR LEPROT LEPROTL1 LERFS LETM1 LETM2 LETMD1 LETR1 LFNG LGALS1 LGALS14 LGALS2 LGALS3 LGALS3BP LGALS4
LGALS7B LGALS8 LGALSL LGI1 LGI2 LGI3 LGI4 LGMN LGR4 LGR4-AS1 LGR5 LHB LHFPL2 LHFPL3 LHFPL5 LHFPL6 LHFPL7 LHPP LHX2 LHX4 LHX6 LHX8 LHX9 LIAS LIAT1
LIF-AS1 LIF-AS2 LIFR LIFR-AS1 LIG1 LIG3 LIG4 LILRA1 LILRA4 LILRB3 LIMA1 LIMCH1 LIMD1 LIMD2 LIMK1 LIMK2 LIMS1 LIMS2 LIN28B LIN28B-AS1 LIN37 LIN52 LIN54 LIN7B LIN7C
LIN9 LINC-PINT LINC00112 LINC00173 LINC00189 LINC00229 LINC00239 LINC00240 LINC00251 LINC00261 LINC00301 LINC00302 LINC00303 LINC00304 LINC00327 LINC00330 LINC00334 LINC00339 LINC00343 LINC00347 LINC00383 LINC00426 LINC00454 LINC00466 LINC00467
LINC00471 LINC00472 LINC00473 LINC00479 LINC00485 LINC00486 LINC00488 LINC00494 LINC00506 LINC00513 LINC00533 LINC00539 LINC00540 LINC00570 LINC00589 LINC00602 LINC00604 LINC00605 LINC00607 LINC00609 LINC00629 LINC00632 LINC00635 LINC00639 LINC00652
LINC00662 LINC00667 LINC00676 LINC00680 LINC00681 LINC00682 LINC00687 LINC00689 LINC00690 LINC00837 LINC00839 LINC00856 LINC00857 LINC00863 LINC00869 LINC00877 LINC00881 LINC00886 LINC00892 LINC00896 LINC00904 LINC00908 LINC00910 LINC00921 LINC00926
LINC00933 LINC00937 LINC00939 LINC00940 LINC00941 LINC00943 LINC00957 LINC00958 LINC01003 LINC01011 LINC01012 LINC01013 LINC01029 LINC01056 LINC01082 LINC01089 LINC01091 LINC01115 LINC01121 LINC01124 LINC01126 LINC01128 LINC01132 LINC01134 LINC01140
LINC01142 LINC01144 LINC01145 LINC01148 LINC01152 LINC01159 LINC01180 LINC01191 LINC01203 LINC01204 LINC01206 LINC01210 LINC01215 LINC01224 LINC01227 LINC01229 LINC01234 LINC01235 LINC01251 LINC01252 LINC01270 LINC01271 LINC01275 LINC01278 LINC01293
LINC01310 LINC01315 LINC01336 LINC01342 LINC01347 LINC01356 LINC01359 LINC01361 LINC01366 LINC01376 LINC01392 LINC01404 LINC01409 LINC01411 LINC01426 LINC01431 LINC01433 LINC01436 LINC01455 LINC01460 LINC01482 LINC01508 LINC01511 LINC01514 LINC01524
LINC01531 LINC01535 LINC01547 LINC01549 LINC01550 LINC01551 LINC01558 LINC01559 LINC01569 LINC01572 LINC01574 LINC01581 LINC01582 LINC01585 LINC01586 LINC01591 LINC01600 LINC01605 LINC01607 LINC01623 LINC01635 LINC01637 LINC01638 LINC01646 LINC01664
LINC01686 LINC01692 LINC01703 LINC01709 LINC01716 LINC01718 LINC01728 LINC01730 LINC01736 LINC01738 LINC01746 LINC01757 LINC01770 LINC01775 LINC01777 LINC01778 LINC01779 LINC01780 LINC01791 LINC01806 LINC01807 LINC01809 LINC01817 LINC01818 LINC01823
LINC01829 LINC01833 LINC01837 LINC01844 LINC01852 LINC01864 LINC01872 LINC01880 LINC01891 LINC01898 LINC01902 LINC01914 LINC01922 LINC01925 LINC01944 LINC01962 LINC01963 LINC01970 LINC01972 LINC01992 LINC01993 LINC02003 LINC02011 LINC02018 LINC02024
LINC02026 LINC02028 LINC02043 LINC02044 LINC02048 LINC02064 LINC02067 LINC02072 LINC02078 LINC02090 LINC02097 LINC02102 LINC02105 LINC02107 LINC02112 LINC02128 LINC02154 LINC02166 LINC02175 LINC02200 LINC02202 LINC02210 LINC02210-CRHR1 LINC02219 LINC02226
LINC02236 LINC02248 LINC02249 LINC02251 LINC02268 LINC02273 LINC02280 LINC02282 LINC02285 LINC02288 LINC02289 LINC02292 LINC02299 LINC02314 LINC02321 LINC02345 LINC02352 LINC02356 LINC02361 LINC02363 LINC02367 LINC02369 LINC02381 LINC02391 LINC02396
LINC02418 LINC02440 LINC02444 LINC02453 LINC02454 LINC02458 LINC02470 LINC02475 LINC02482 LINC02506 LINC02522 LINC02532 LINC02537 LINC02541 LINC02554 LINC02561 LINC02572 LINC02583 LINC02593 LINC02609 LINC02613 LINC02614 LINC02615 LINC02643 LINC02658
LINC02659 LINC02669 LINC02682 LINC02693 LINC02709 LINC02716 LINC02722 LINC02724 LINC02727 LINC02730 LINC02739 LINC02749 LINC02762 LINC02764 LINC02772 LINC02774 LINC02777 LINC02790 LINC02798 LINC02826 LINC02843 LINC02846 LINC02851 LINC02863 LINC02868
LINC02870 LINC02872 LINC02880 LINC02889 LINC02901 LINC02909 LINC02912 LINC02914 LINC02950 LINC02961 LINC02980 LINC02981 LINC02982 LINC02983 LINC02984 LINC02985 LINC02987 LINC03007 LINC03009 LINC03014 LINC03015 LINC03016 LINC03033 LINC03040 LINC03041
LINC03057 LINC03062 LINC03065 LINC03078 LINC03100 LINC03103 LINC03126 LINC03133 LINC03143 LINC03146 LINC03152 LINC03234 LINC03235 LINGO1 LINGO1-AS2 LINS1 LIPA LIPC LIPE LIPG LIPT1 LIPT2 LIPT2-AS1 LITAF LITATS1
LIX1 LIX1L LIX1L-AS1 LLGL1 LLGL2 LLPH LLPH-DT LMAN1 LMAN1L LMAN2 LMAN2L LMBR1 LMBR1L LMBRD1 LMBRD2 LMCD1 LMF1 LMF2 LMLN LMNA LMNB1 LMNB1-DT LMNTD1 LMNTD2 LMO2
LMO3 LMO4 LMO7 LMO7-AS1 LMTK2 LMTK3 LMX1B LMX1B-DT LNC-LBCS LNCATV LNCOC1 LNCTAM34A LNP1 LNPEP LNPK LNX1 LNX1-AS2 LNX2 LOC100128093 LOC100128906 LOC100128993 LOC100129434 LOC100129456 LOC100130612 LOC100131496
LOC100132659 LOC100133225 LOC100133316 LOC100287243 LOC100287290 LOC100287430 LOC100287808 LOC100288637 LOC100289230 LOC100418961 LOC100419293 LOC100419318 LOC100419562 LOC100419654 LOC100419839 LOC100419847 LOC100419912 LOC100419928 LOC100420020 LOC100420066 LOC100420127 LOC100420423 LOC100420532 LOC100420572 LOC100420658
LOC100420683 LOC100420845 LOC100420899 LOC100420930 LOC100421093 LOC100421116 LOC100421259 LOC100421527 LOC100422399 LOC100422564 LOC100422622 LOC100505942 LOC100506235 LOC100506271 LOC100506274 LOC100506911 LOC100507053 LOC100507250 LOC100507384 LOC100533631 LOC100533679 LOC100652758 LOC100996437 LOC100996660 LOC100996696
LOC101060021 LOC101926907 LOC101926964 LOC101927131 LOC101927143 LOC101927259 LOC101927344 LOC101927377 LOC101927495 LOC101927572 LOC101927608 LOC101927609 LOC101927687 LOC101927702 LOC101927708 LOC101927993 LOC101928053 LOC101928093 LOC101928107 LOC101928450 LOC101928618 LOC101928708 LOC101928782 LOC101928796 LOC101928881
LOC101928965 LOC101929073 LOC101929104 LOC101929268 LOC101929269 LOC101929270 LOC101929305 LOC101929408 LOC101929460 LOC101929494 LOC101929536 LOC101929566 LOC101929609 LOC101929657 LOC101929718 LOC101930041 LOC101930276 LOC102723305 LOC102723324 LOC102723701 LOC102724023 LOC102724087 LOC102724135 LOC102724159 LOC102724849
LOC105274304 LOC105369147 LOC105369167 LOC105369306 LOC105369728 LOC105369885 LOC105370024 LOC105370103 LOC105370532 LOC105370764 LOC105370777 LOC105370921 LOC105370947 LOC105371009 LOC105371062 LOC105371083 LOC105371240 LOC105371279 LOC105371335 LOC105371430 LOC105371574 LOC105371712 LOC105371789 LOC105371956 LOC105372165
LOC105372253 LOC105372295 LOC105372316 LOC105372430 LOC105372703 LOC105372705 LOC105372710 LOC105372725 LOC105372753 LOC105372969 LOC105372988 LOC105373346 LOC105373418 LOC105373496 LOC105373888 LOC105373953 LOC105374235 LOC105374328 LOC105374901 LOC105374971 LOC105374989 LOC105376060 LOC105376892 LOC105376944 LOC105377203
LOC105378482 LOC105379109 LOC107984098 LOC107984195 LOC107984574 LOC107984588 LOC107984643 LOC107984851 LOC107984948 LOC107985020 LOC107985532 LOC107985640 LOC107985792 LOC107986277 LOC107986448 LOC107986453 LOC112268032 LOC112268173 LOC112268176 LOC112268252 LOC112268270 LOC122455340 LOC122526780 LOC124900193 LOC124900202
LOC124900217 LOC124900224 LOC124900264 LOC124900269 LOC124900275 LOC124900284 LOC124900324 LOC124900334 LOC124900339 LOC124900352 LOC124900366 LOC124900370 LOC124900372 LOC124900375 LOC124900379 LOC124900400 LOC124900410 LOC124900414 LOC124900419 LOC124900430 LOC124900437 LOC124900446 LOC124900452 LOC124900457 LOC124900462
LOC124900469 LOC124900492 LOC124900501 LOC124900517 LOC124900524 LOC124900527 LOC124900530 LOC124900540 LOC124900541 LOC124900555 LOC124900560 LOC124900637 LOC124901186 LOC124901189 LOC124901355 LOC124901405 LOC124901526 LOC124901582 LOC124901856 LOC124902013 LOC124902108 LOC124902453 LOC124902567 LOC124902573 LOC124902629
LOC124902769 LOC124902826 LOC124902847 LOC124902860 LOC124902923 LOC124903031 LOC124903098 LOC124903398 LOC124903574 LOC124903629 LOC124903667 LOC124903670 LOC124903750 LOC124903770 LOC124903852 LOC124903916 LOC124903931 LOC124904039 LOC124904048 LOC124904117 LOC124904154 LOC124904332 LOC124904411 LOC124904522 LOC124904535
LOC124904544 LOC124904546 LOC124904582 LOC124904613 LOC124904642 LOC124904695 LOC124904701 LOC124904795 LOC124904882 LOC124904890 LOC124904917 LOC124905092 LOC124905119 LOC124905134 LOC124905176 LOC124905716 LOC124906142 LOC124906147 LOC124906378 LOC124906382 LOC124906551 LOC124906712 LOC124906892 LOC124907725 LOC124907880
LOC124907890 LOC124907978 LOC124908064 LOC124909376 LOC127814295 LOC158434 LOC283299 LOC284788 LOC375196 LOC388282 LOC389199 LOC390332 LOC391741 LOC391768 LOC400036 LOC400622 LOC401442 LOC645967 LOC646012 LOC646548 LOC646665 LOC729732 LOC730098 LOC730338 LOC730668
LOC732229 LOC93463 LOH12CR2 LONP1 LONP2 LONRF1 LONRF3 LOX LOXHD1 LOXL1-AS1 LOXL2 LOXL3 LOXL4 LPAR1 LPAR2 LPAR3 LPAR5 LPCAT1 LPCAT3 LPCAT4 LPGAT1 LPGAT1-AS1 LPIN1 LPIN2 LPIN3
LPP LPP-AS2 LPXN LRAT LRATD2 LRBA LRCH1 LRCH2 LRCH3 LRCH4 LRFN2 LRFN3 LRFN4 LRGUK LRIF1 LRIG1 LRIG2 LRIG2-DT LRIG3 LRIG3-DT LRMDA LRP1 LRP10 LRP11 LRP11-AS1
LRP12 LRP2 LRP2BP LRP3 LRP4 LRP4-AS1 LRP5 LRP6 LRP8 LRPAP1 LRPPRC LRR1 LRRC1 LRRC10B LRRC14 LRRC15 LRRC2 LRRC2-AS1 LRRC20 LRRC23 LRRC24 LRRC26 LRRC27 LRRC28 LRRC3
LRRC3-DT LRRC32-AS1 LRRC34 LRRC36 LRRC37A11P LRRC37A17P LRRC37A3 LRRC37A5P LRRC37A6P LRRC37B LRRC38 LRRC4 LRRC40 LRRC41 LRRC42 LRRC45 LRRC46 LRRC47 LRRC49 LRRC4B LRRC51 LRRC52 LRRC52-AS1 LRRC57 LRRC59
LRRC61 LRRC63 LRRC7 LRRC7-AS1 LRRC71 LRRC74B LRRC75A LRRC75B LRRC77P LRRC78P LRRC8A LRRC8B LRRC8C LRRC8C-DT LRRC8D LRRC8E LRRC9 LRRCC1 LRRFIP1 LRRFIP2 LRRIQ1 LRRIQ3 LRRK2 LRRN1 LRRN2
LRRN4 LRRN4CL LRSAM1 LRTM1 LRWD1 LSAMP LSG1 LSINCT5 LSM1 LSM11 LSM12 LSM14A LSM14B LSM2 LSM3 LSM4 LSM5 LSM6 LSM8 LSP1 LSR LSS LTA4H LTAP1 LTB4R2
LTBP1 LTBP2 LTBP3 LTBP4 LTBR LTC4S LTK LTN1 LTO1 LTV1 LUARIS LUC7L LUC7L2 LUC7L3 LUCAT1 LURAP1 LUZP1 LUZP2 LXN LY6E LY6G6D LY6K LY6S-AS1 LY86-AS1 LY9
LYAR LYLDT1 LYNX1 LYPD1 LYPD3 LYPD5 LYPD6 LYPD6B LYPLA1 LYPLA2 LYPLAL1 LYPLAL1-DT LYRM1 LYRM2 LYRM4 LYRM7 LYRM9 LYSET LYSMD2 LYSMD3 LYSMD4 LYST LYST-AS1 LYVE1 LYZL4
LZIC LZTFL1 LZTR1 LZTS1 LZTS2 LZTS3 M6PR MACF1 MACIR MACO1 MACROD1 MACROD2 MACROD2-AS1 MACROH2A1 MACROH2A2 MAD1L1 MAD2L1 MAD2L1BP MAD2L2 MADCAM1 MADD MADD-AS1 MAEA MAEL MAF
MAF1 MAFA MAFB MAFF MAFG MAFK MAFTRR MAGEA4 MAGEB2 MAGED1 MAGED2 MAGEE1 MAGEF1 MAGEH1 MAGI1 MAGI2 MAGI2-AS3 MAGI3 MAGIX MAGOH MAGOH-DT MAGOHB MAGT1 MAHAC MAIP1
MAJIN MAK MAK16 MALAT1 MALT1 MALT1-AS1 MAML1 MAML2 MAML3 MAMSTR MAN1A1 MAN1A2 MAN1C1 MAN2A2 MAN2B2 MAN2C1 MANBA MANBAL MANCR MANEA MANEA-DT MANEAL MANF MANSC1 MANSC4
MAOA MAOB MAP1A MAP1B MAP1LC3A MAP1LC3B MAP1LC3C MAP1S MAP2 MAP2K1 MAP2K2 MAP2K3 MAP2K4 MAP2K4P1 MAP2K5 MAP2K5-DT MAP2K6 MAP2K7 MAP3K10 MAP3K11 MAP3K12 MAP3K13 MAP3K14 MAP3K15 MAP3K2
MAP3K2-DT MAP3K20 MAP3K21 MAP3K3 MAP3K4 MAP3K4-AS1 MAP3K5 MAP3K5-AS1 MAP3K6 MAP3K7 MAP3K7CL MAP3K8 MAP3K9 MAP3K9-DT MAP4 MAP4K1 MAP4K1-AS1 MAP4K2 MAP4K3 MAP4K3-DT MAP4K4 MAP4K5 MAP6 MAP6D1 MAP7
MAP7-AS1 MAP7D1 MAP9 MAPDA MAPK1 MAPK10 MAPK10-AS1 MAPK11 MAPK12 MAPK14 MAPK15 MAPK1IP1L MAPK3 MAPK4 MAPK6 MAPK6-DT MAPK7 MAPK8 MAPK8IP1 MAPK8IP2 MAPK8IP3 MAPK9 MAPK9-DT MAPKAP1 MAPKAPK2
MAPKAPK3 MAPKAPK5 MAPKAPK5-AS1 MAPKBP1 MAPRE1 MAPRE2 MAPRE3 MAPT MAPT-IT1 MARCHF10 MARCHF10-DT MARCHF2 MARCHF3 MARCHF4 MARCHF5 MARCHF6 MARCHF6-DT MARCHF7 MARCHF8 MARCHF9 MARCKS MARCKSL1 MARF1 MARK1 MARK2
MARK2P19 MARK2P5 MARK3 MARK4 MARS1 MARS2 MARVELD1 MARVELD2 MARVELD3 MAS1L MAS1LP1 MASCRNA MASP2 MAST1 MAST2 MAST3 MAST4 MASTL MAT1A MAT2A MAT2B MATCAP1 MATCAP2 MATK MATN1
MATN1-AS1 MATN2 MATR3 MAU2 MAVS MAX MAZ MB MB21D2 MBD1 MBD2 MBD3 MBD3L1 MBD4 MBD5 MBD6 MBIP MBL1P MBL3P MBLAC2 MBNL1 MBNL1-AS1 MBNL2 MBNL3 MBOAT1
MBOAT2 MBOAT7 MBP MBTD1 MBTPS1 MBTPS2 MC1R MC5R MCAM MCC MCCC1 MCCC2 MCEE MCF2L MCF2L2 MCF2L2P1 MCFD2 MCHR2 MCIDAS MCL1 MCM10 MCM3 MCM3AP MCM3AP-AS1 MCM4
MCM5 MCM6 MCM7 MCM8 MCM8-AS1 MCM9 MCMBP MCOLN1 MCOLN2 MCOLN3 MCPH1 MCPH1-DT MCRIP1 MCRIP2 MCRS1 MCTP1 MCTP2 MCTS1 MCU MCUB MCUR1 MDC1 MDFIC MDFIC2 MDGA1
MDH1 MDH2 MDK MDM2 MDM4 MDN1 MDP1 MDS2 ME1 ME2 MEA1 MEAF6 MEAK7 MECOM MECP2 MECR MED10 MED11 MED12 MED12L MED13 MED13L MED14 MED15 MED16
MED17 MED18 MED19 MED20 MED21 MED22 MED23 MED24 MED25 MED26 MED29 MED30 MED31 MED4 MED6 MED7 MED8 MED9 MEF2A MEF2C MEF2C-AS1 MEF2C-AS2 MEF2D MEG3 MEGF10
MEGF11 MEGF6 MEGF8 MEGF9 MEI1 MEIG1 MEIKIN MEIOB MEIOC MEIS1 MEIS2 MEIS3 MELK MELTF MELTF-AS1 MEMO1 MEN1 MEOX1 MEPCE MERTK MESD MESP1 MEST MET METAP1
METAP1D METAP2 Metazoa_SRP METRN METRNL METTL1 METTL13 METTL14-DT METTL15 METTL16 METTL17 METTL18 METTL21A METTL21AP1 METTL21EP METTL22 METTL23 METTL25 METTL25B METTL26 METTL27 METTL2A METTL2B METTL3 METTL4
METTL5 METTL6 METTL8 METTL9 MEX3A MEX3B MEX3C MFAP2 MFAP3 MFAP4 MFAP5 MFF MFF-DT MFGE8 MFHAS1 MFN1 MFN2 MFNG MFSD1 MFSD11 MFSD12 MFSD2A MFSD6 MFSD8 MGA
MGARP MGAT1 MGAT2 MGAT4A MGAT4B MGAT5 MGAT5B MGC16275 MGLL MGME1 MGMT MGRN1 MGST1 MGST2 MGST3 MHENCR MIA2 MIA2-AS1 MIA3 MIAT MIATNB MIB1 MIB2 MICA MICA-AS1
MICAL1 MICAL2 MICAL3 MICALL1 MICALL2 MICB MICOS10 MICOS10-DT MICOS13 MICU1 MICU2 MICU3 MID1IP1 MID2 MIDEAS MIDEAS-AS1 MIDN MIEF1 MIEF2 MIEN1 MIER1 MIER2 MIER3 MIF MIF4GD
MIF4GD-DT MIGA1 MIGA2 MIIP MILIP MIMS1 MIMS2 MINAR1 MINCR MINDY1 MINDY2 MINDY2-DT MINDY3 MINDY4 MINK1 MIOS MIPEP MIPEPP3 MIPOL1 MIR100HG MIR103A2 MIR103B2 MIR106B MIR1208 MIR124-1HG
MIR124-2HG MIR124-3 MIR125A MIR1260A MIR128-2 MIR1283-1 MIR1284 MIR1288 MIR1289-1 MIR1293 MIR1302-3 MIR130AHG MIR132 MIR139 MIR1470 MIR148A MIR148B MIR149 MIR150 MIR153-1 MIR1538 MIR154 MIR17HG MIR183 MIR187
MIR188 MIR191 MIR1915 MIR1915HG MIR193A MIR193BHG MIR194-1 MIR194-2HG MIR200CHG MIR202HG MIR210 MIR210HG MIR211 MIR2113HG MIR2116 MIR212 MIR218-1 MIR219A1 MIR223HG MIR2276 MIR2278 MIR22HG MIR23A MIR26A1 MIR27A
MIR301B MIR30D MIR3124 MIR3129 MIR3139 MIR3141 MIR3142HG MIR3143 MIR3153 MIR3167 MIR3170 MIR3178 MIR3180-4 MIR3180-5 MIR3181 MIR3182 MIR3188 MIR3189 MIR3190 MIR3195 MIR3197 MIR31HG MIR320A MIR324 MIR331
MIR342 MIR34AHG MIR3613 MIR3621 MIR3646 MIR3659HG MIR3663 MIR3665 MIR3677 MIR3678 MIR3680-1 MIR3681 MIR3681HG MIR3682 MIR370 MIR375 MIR378D2HG MIR378H MIR378J MIR3912 MIR3913-1 MIR3928 MIR3929 MIR3934 MIR3936HG
MIR3939 MIR3943 MIR4258 MIR4259 MIR4269 MIR4270 MIR4279 MIR4297 MIR4300HG MIR4311 MIR4322 MIR4324 MIR4425 MIR4430 MIR4433B MIR4434 MIR4435-2HG MIR4448 MIR4449 MIR4450 MIR4453HG MIR4455 MIR4456 MIR4457 MIR4458HG
MIR4466 MIR4470 MIR4479 MIR4482 MIR4487 MIR4488 MIR4492 MIR449C MIR4500HG MIR4502 MIR4505 MIR4508 MIR4512 MIR4515 MIR4520-2 MIR4521 MIR4522 MIR4530 MIR4531 MIR4536-1 MIR454 MIR4634 MIR4638 MIR4648 MIR4664
MIR4665 MIR4669 MIR4672 MIR4673 MIR4674 MIR4692 MIR4695 MIR4696 MIR4701 MIR4708 MIR4710 MIR4711 MIR4715 MIR4726 MIR4727 MIR4729 MIR4733 MIR4733HG MIR4734 MIR4739 MIR4743 MIR4754 MIR4757 MIR4762 MIR4776-2
MIR4779 MIR4780 MIR4795 MIR487A MIR495 MIR496 MIR4999 MIR5087 MIR5091 MIR5094 MIR515-1 MIR515-2 MIR5188 MIR518A2 MIR518E MIR5192 MIR5195 MIR519A1 MIR520C MIR521-2 MIR523 MIR527 MIR548A2 MIR548AL MIR548AM
MIR548AU MIR548AV MIR548AW MIR548C MIR548D1 MIR548Z MIR549A MIR553 MIR5582 MIR5588 MIR5589 MIR5684 MIR5685 MIR5689 MIR5689HG MIR5695 MIR5696 MIR570 MIR5700 MIR5739 MIR574 MIR575 MIR5787 MIR584 MIR590
MIR6070 MIR6072 MIR6076 MIR6081 MIR6089 MIR6090 MIR6131 MIR615 MIR619 MIR623 MIR624 MIR629 MIR638 MIR643 MIR649 MIR6507 MIR6509 MIR665 MIR6719 MIR6728 MIR6736 MIR6739 MIR6759 MIR6761 MIR6788
MIR6790 MIR6794 MIR6796 MIR6798 MIR6806 MIR6815 MIR6821 MIR6828 MIR6833 MIR6853 MIR6863 MIR7-3 MIR7-3HG MIR7153 MIR7155 MIR759 MIR760 MIR762 MIR7845 MIR7974 MIR8067 MIR8074 MIR8077 MIR8083 MIR887
MIR9-1HG MIR9-3HG MIR924HG MIR933 MIR99AHG MIR99B MIRLET7E MIRLET7G MIRLET7I MIRLET7IHG MIS12 MIS18A MIS18A-AS1 MISFA MISO1 MISP3 MITD1 MITF MIX23 MKI67 MKLN1 MKLN1-AS MKNK1 MKNK2 MKRN1
MKRN2 MKRN2OS MKRN3 MKS1 MLEC MLF1 MLF1-DT MLF2 MLH1 MLKL MLLT1 MLLT10 MLLT11 MLLT3 MLLT6 MLPH MLST8 MLX MLXIP MLXIPL MLYCD MMAB MMACHC MMADHC MMD
MME MMEL1 MMGT1 MMP11 MMP15 MMP16 MMP17 MMP19 MMP2 MMP23B MMP24 MMP24OS MMP25 MMP28 MMP9 MMRN2 MMS19 MMS22L MMUT MN1 MNAT1 MND1 MNMIP1 MNS1 MNT
MNX1 MOAP1 MOB1A MOB1B MOB3A MOB3C MOB4 MOBP MOCOS MOCS1 MOCS2 MOCS2-DT MOCS3 MOK MON1A MON1B MON2 MORC1 MORC2 MORC3 MORC4 MORF4L1 MORF4L2 MORN1 MORN2
MORN3 MORN4 MORN5 MOSMO MOSPD2 MOSPD3 MOV10 MOV10L1 MOXD1 MPC1 MPC1L MPC2 MPDU1 MPDU1-AS1 MPDZ MPG MPHOSPH10 MPHOSPH6 MPHOSPH8 MPHOSPH9 MPI MPLKIP MPND MPO MPP1
MPP2 MPP3 MPP7 MPPE1 MPPED1 MPPED2 MPRIP MPST MPV17 MPV17L2 MPZ MPZL1 MPZL2 MPZL3 MRAP MRAP2 MRAS MRC2 MRE11 MREG MRFAP1 MRFAP1L1 MRFAP1L2 MRGPRG-AS1 MRI1
MRM1 MRM2 MRM3 MRM3P1 MRNIP MRNIP-DT MRO MROH1 MROH2A MROH3P MROH5 MROH6 MROH8 MRPL1 MRPL10 MRPL11 MRPL12 MRPL13 MRPL14 MRPL15 MRPL16 MRPL17 MRPL18 MRPL2 MRPL20
MRPL20-AS1 MRPL21 MRPL22 MRPL24 MRPL27 MRPL28 MRPL2P1 MRPL3 MRPL30 MRPL32 MRPL33 MRPL34 MRPL35P4 MRPL36 MRPL37 MRPL38 MRPL39 MRPL4 MRPL40 MRPL41 MRPL42 MRPL43 MRPL44 MRPL45 MRPL46
MRPL48 MRPL49 MRPL50 MRPL51 MRPL52 MRPL54 MRPL55 MRPL58 MRPL9 MRPS10P2 MRPS11 MRPS12 MRPS14 MRPS15 MRPS15P1 MRPS16 MRPS16P3 MRPS17 MRPS18A MRPS18B MRPS18C MRPS2 MRPS21 MRPS22 MRPS23
MRPS24 MRPS26 MRPS27 MRPS28 MRPS31 MRPS31P5 MRPS33 MRPS34 MRPS35 MRPS35P2 MRPS5 MRPS6 MRPS6P1 MRPS7 MRPS9 MRRF MRS2 MRTFA MRTFA-AS1 MRTFB MRTO4 MS4A6A MS4A8 MSANTD2 MSANTD2-AS1
MSANTD3 MSC MSC-AS1 MSGN1 MSH2 MSH3 MSH4 MSH5 MSH5-SAPCD1 MSH6 MSI1 MSI2 MSL1 MSL2 MSL3 MSMO1 MSMP MSN MSRB1 MSRB2 MSRB3 MSS51 MST1 MST1R MSTO1
MSX1 MSX2 MT-ND1 MT-TA MT-TC MT-TI MT-TL1 MT-TN MT-TP MT-TY MT1F MT1HL1 MT1IP MT1X MT2A MTA1 MTA2 MTA3 MTAP MTARC1 MTARC2 MTBP MTCH1 MTCH2 MTCL1
MTCL2 MTCL3 MTCO1P20 MTCO1P27 MTCO1P28 MTCO1P58 MTCO2P27 MTCO3P12 MTCP1 MTDH MTDHP1 MTDHP3 MTERF1 MTERF2 MTERF3 MTERF4 MTF1 MTF2 MTFMT MTFP1 MTFR1 MTFR1L MTFR2 MTG1 MTHFD1
MTHFD1L MTHFD2 MTHFD2L MTHFD2P1 MTHFD2P3 MTHFR MTHFS MTHFSD MTIF2 MTIF3 MTLN MTM1 MTMR10 MTMR11 MTMR12 MTMR14 MTMR2 MTMR3 MTMR4 MTMR7 MTMR8 MTMR9 MTNAP1 MTND1P24 MTND1P26
MTND1P34 MTND2P40 MTND2P7 MTND3P23 MTND4LP11 MTND4LP7 MTND4P15 MTND5P22 MTND5P34 MTNR1A MTOR MTPAP MTPN MTR MTRES1 MTRES1P2 MTREX MTRF1 MTRF1L MTRFR MTRR MTSS1 MTSS2 MTTP MTURN
MTUS1 MTUS1-DT MTUS2 MTX1 MTX2 MTX3 MUC1 MUC12 MUC12-AS1 MUC3A MUC4 MUL1 MUS81 MUTYH MVB12A MVD MVK MVP MX1 MX2 MXD1 MXD3 MXD4 MXI1 MXRA7
MXRA8 MYADM MYB MYBBP1A MYBL1 MYBPC1 MYBPC2 MYBPH MYBPHL MYC MYCBP MYCBP2 MYCBP2-AS1 MYCBPAP MYCL MYCN MYCNUT MYCT1 MYD88 MYDGF MYEOV MYG1 MYH10 MYH11 MYH13
MYH14 MYH6 MYH9 MYH9-DT MYL11 MYL12-AS1 MYL12A MYL12B MYL3 MYL4 MYL5 MYL6 MYL6B MYL6B-AS1 MYLIP MYLK MYLK3 MYMX MYNN MYO10 MYO15A MYO15B MYO16 MYO18A MYO18B
MYO19 MYO1A MYO1B MYO1B-AS1 MYO1C MYO1D MYO1E MYO1F MYO1H MYO3A MYO3B-AS1 MYO5A MYO5B MYO5C MYO6 MYO7A MYO7B MYO9A MYO9B MYOCD MYOF MYOG MYOM1 MYOM2 MYOM3
MYORG MYOT MYOZ3 MYPN MYPOP MYRF MYRIP MYSM1 MYT1 MYT1L MYZAP MZF1 MZT1 MZT2A MZT2B N4BP1 N4BP2 N4BP2L1 N4BP2L2 N4BP3 NAA10 NAA15 NAA16 NAA20 NAA25
NAA30 NAA35 NAA38 NAA40 NAA50 NAA50P2 NAA60 NAA80 NAAA NAALAD2 NAALADL2 NAB1 NAB2 NABP1 NABP2 NACA NACA4P NACAD NACAP10 NACAP2 NACC1 NACC2 NADK NADK2 NADK2-AS1
NADSYN1 NAE1 NAF1 NAGA NAGK NAGLU NAGPA NAIF1 NALCN-AS1 NALF1 NALF2 NALT1 NAMPT NAMPT-AS1 NANOG NANOGP8 NANOS1 NANOS3 NANP NAP1L1 NAP1L3 NAP1L4 NAPA NAPB NAPEPLD
NAPG NAPRT NARF NARF-AS2 NARS1 NARS2 NAT1 NAT10 NAT14 NAT9 NATD1 NAV1 NAV2 NAXD NAXD-AS1 NAXE NBDY NBEA NBEAL1 NBEAL2 NBN NBPF1 NBPF11 NBPF12 NBPF15
NBPF19 NBPF25P NBPF26 NBPF3 NBPF9 NBR1 NBR2 NCALD NCAM1 NCAM1-AS2 NCAM2 NCAN NCAPD2 NCAPD3 NCAPG NCAPG2 NCAPH NCAPH2 NCBP1 NCBP2 NCBP2AS2 NCBP2L NCBP3 NCCRP1 NCDN
NCEH1 NCF4 NCK1 NCK1-DT NCK2 NCKAP1L NCKAP5 NCKAP5-AS1 NCKAP5-AS2 NCKAP5L NCKIPSD NCLN NCOA1 NCOA2 NCOA3 NCOA4 NCOA5 NCOA6 NCOA7 NCOR1 NCOR2 NCR3LG1 NCS1 NCSTN NDC1
NDC80 NDE1 NDEL1 NDFIP1 NDFIP2 NDFIP2-AS1 NDNF NDOR1 NDP-AS1 NDRG1 NDRG2 NDRG4 NDST1 NDST2 NDST3 NDST4 NDUFA10 NDUFA11 NDUFA12 NDUFA13 NDUFA2 NDUFA3 NDUFA5 NDUFA6 NDUFA6-DT
NDUFA7 NDUFA8 NDUFA9 NDUFA9P1 NDUFAB1 NDUFAF1 NDUFAF3 NDUFAF4 NDUFAF5 NDUFAF6 NDUFAF7 NDUFAF8 NDUFB1 NDUFB11 NDUFB2 NDUFB2-AS1 NDUFB2P1 NDUFB3 NDUFB4 NDUFB4P10 NDUFB5 NDUFB6 NDUFB7 NDUFB8 NDUFB8P2
NDUFB9 NDUFC1 NDUFS1 NDUFS2 NDUFS3 NDUFS6 NDUFS6P1 NDUFS7 NDUFS8 NDUFV1 NDUFV1-DT NDUFV2 NDUFV2-AS1 NDUFV3 NEAT1 NEBL NECAB1 NECAB2 NECAB3 NECAP1 NECAP2 NECTIN1 NECTIN2 NECTIN2P1 NECTIN3
NECTIN4 NEDD1 NEDD4 NEDD4L NEDD8 NEDD8-MDP1 NEDD9 NEFH NEFL NEFM NEGR1 NEIL1 NEIL2 NEIL3 NEK1 NEK10 NEK2 NEK2-DT NEK3 NEK4 NEK4P2 NEK5 NEK6 NEK7 NEK8
NELFA NELFB NELFCD NELFE NELL1 NELL2 NEMF NEMP1 NEMP2 NEMP2-DT NENF NENFP1 NENFP3 NEO1 NEPRO-AS1 NES NET1 NETO2 NEU1 NEU3 NEUID NEURL1 NEURL1-AS1 NEURL1B NEURL2
NEURL3 NEURL4 NEUROD1 NEUROD4 NEUROG1 NEUROG2 NEUROG2-AS1 NEXN NF1 NF1P5 NF2 NFASC NFAT5 NFATC1 NFATC2 NFATC2IP NFATC2IP-AS1 NFATC3 NFATC4 NFE2 NFE2L1 NFE2L1-DT NFE2L2 NFE2L3 NFIA
NFIA-AS1 NFIB NFIB-AS1 NFIC NFIL3 NFIX NFKB1 NFKB2 NFKBIA NFKBIB NFKBID NFKBIE NFKBIL1 NFKBIZ NFRKB NFS1 NFU1 NFX1 NFYA NFYB NFYC NGDN NGEF NGF NGLY1
NGRN NHEJ1 NHERF1 NHERF2 NHLRC2 NHLRC3 NHLRC4 NHP2 NHS NHSL1 NHSL2 NHSL3 NIBAN2 NIBAN3 NICN1 NICOL1 NID1 NID2 NIF3L1 NIFK NIFK-AS1 NIFKP2 NIM1K NIN NINJ1
NIP7 NIPA1 NIPA2 NIPAL1 NIPAL2 NIPAL3 NIPAL4 NIPBL NIPSNAP1 NIPSNAP2 NIPSNAP3A NISCH NIT1 NIT2 NKAIN1 NKAIN2 NKAIN4 NKAP NKAPD1 NKAPP1 NKD1 NKD2 NKG7 NKILA NKIRAS1
NKIRAS2 NKPD1 NKTR NKX2-1 NKX2-2 NKX2-5 NKX2-8 NKX3-1 NKX3-2 NKX6-1 NKX6-2 NLE1 NLGN1 NLGN2 NLK NLN NLRC4 NLRC5 NLRP1 NLRP11 NLRP14 NLRP7 NLRX1 NMD3 NME1
NME1-NME2 NME2 NME3 NME4 NME5 NME6 NME7 NME9 NMNAT1 NMNAT2 NMNAT3 NMRAL1 NMRK1 NMRK2 NMT1 NMT2 NMU NMUR1 NMUR2 NNAT NNMT NNT NOA1 NOAZFP NOB1
NOC2L NOC3L NOC4L NOCT NOD1 NOD2 NOG NOL10 NOL11 NOL12 NOL3 NOL4 NOL4L NOL4L-DT NOL6 NOL7 NOL8 NOL9 NOLC1 NOM1 NONO NOP10 NOP14 NOP16 NOP2
NOP35P1 NOP53 NOP56 NOP58 NOP9 NOPCHAP1 NORAD NOS1AP NOS2P4 NOS3 NOSIP NOTCH1 NOTCH2 NOTCH2NLA NOTCH2P1 NOTCH3 NOTUM NOVA1 NOVA1-DT NOVA2 NOX3 NOX4 NOX5 NOXA1 NOXO1
NPAS1 NPAS2 NPAS3 NPAS4 NPAT NPBWR2 NPC1 NPC2 NPDC1 NPEPPS NPEPPSP1 NPHP1 NPHP3 NPHP3-ACAD11 NPHP3-AS1 NPHP4 NPHS1 NPIPB2 NPL NPLOC4 NPM1 NPM3 NPNT NPPB NPPC
NPR1 NPR2 NPR3 NPRL2 NPRL3 NPSR1 NPSR1-AS1 NPTN NPTX1 NPTX2 NPTXR NPW NPY NPY1R NQO1 NQO1-AS1 NQO1-DT NQO2 NQO2-AS1 NR1D1 NR1D2 NR1H2 NR1H3 NR2C1 NR2C2
NR2C2AP NR2E1 NR2E3 NR2F1 NR2F1-AS1 NR2F2 NR2F2-AS1 NR2F6 NR3C1 NR3C2 NR4A1 NR4A1AS NR4A2 NR4A3 NR6A1 NRARP NRAV NRBF2 NRBP1 NRBP2 NRCAM NRDC NRDE2 NREP NRF1
NRG1 NRG2 NRG4 NRGN NRIP1 NRIP2 NRIP3-DT NRL NRM NRN1 NRN1L NRP1 NRP2 NRSN1 NRSN2 NRSN2-AS1 NRTN NRXN1 NRXN2 NRXN3 NSA2 NSD1 NSD2 NSD3 NSDHL
NSFL1C NSG1 NSG2 NSL1 NSMAF NSMCE1 NSMCE1-DT NSMCE2 NSMCE3 NSMCE4A NSMF NSUN2 NSUN3 NSUN4 NSUN5 NSUN6 NSUN7 NT5C NT5C1A NT5C1B NT5C2 NT5C3A NT5C3B NT5DC1 NT5DC2
NT5DC3 NT5DC4 NT5E NT5M NTAQ1 NTF3 NTF4 NTHL1 NTM NTMT1 NTMT2 NTN1 NTN3 NTN4 NTNG1 NTNG2 NTPCR NTRK1 NTRK2 NTRK3 NTSR1 NUAK1 NUAK2 NUB1 NUBP1
NUBP2 NUBPL NUCB1 NUCB2 NUCKS1 NUCLEOLIN NUDC NUDCD1 NUDCD2 NUDCD3 NUDT1 NUDT11 NUDT12 NUDT14 NUDT15 NUDT16 NUDT16-DT NUDT17 NUDT18 NUDT19 NUDT19P4 NUDT19P6 NUDT2 NUDT22 NUDT3
NUDT4 NUDT5 NUDT6 NUDT7 NUDT8 NUDT9 NUF2 NUFIP1 NUFIP2 NUMA1 NUMBL NUP107 NUP133 NUP153 NUP155 NUP160 NUP188 NUP205 NUP210L NUP214 NUP37 NUP43 NUP50 NUP50-DT NUP54
NUP58 NUP62 NUP62CL NUP85 NUP88 NUP93 NUP93-DT NUP98 NUPR1 NUS1 NUSAP1 NUTF2 NUTF2P6 NUTM1 NUTM2A-AS1 NUTM2B-AS1 NVL NXF1 NXN NXNL2 NXPE3 NXPH1 NXPH3 NXPH4 NXT1
NXT2 NYAP1 NYNRIN OAF OARD1 OAS1 OAS3 OASL OASL2P OAT OAZ1 OAZ2 OAZ3 OBI1-AS1 OBSCN OBSCN-AS1 OBSL1 OCEL1 OCIAD1 OCIAD2 OCLN OCRL ODAD1 ODAD3 ODAD4
ODC1 ODF1 ODF2 ODF2L ODF4 ODR4 OFD1 OGA OGDH OGDHL OGFOD1 OGFOD2 OGFOD3 OGFR OGFRL1 OGG1 OGT OIP5 OIP5-AS1 OLA1 OLFM1 OLFM2 OLFM3 OLFML2A OLFML2B
OLFML3 OLIG1 OLIG2 OLMALINC OLR1 OMA1 ONECUT1 ONECUT2 OOEP OPA1 OPA3 OPCML OPHN1 OPN1LW OPN3 OPRL1 OPTC OPTN OR10AD1 OR10H2 OR10Q1 OR10V1 OR14A16 OR1E3 OR1F2P
OR1J1 OR1J2 OR1K1 OR2AE1 OR2H1 OR2J2 OR2T3 OR2W1-AS1 OR2W4P OR4D11 OR51G2 OR52R1 OR5A1 OR5M10 OR6J1 OR6V1 OR7A1P OR7A5 OR7D4 OR7E149P OR7E14P OR7E159P OR7G2 OR8J3 OR8T1P
ORAI1 ORAI2 ORAI3 ORC1 ORC2 ORC3 ORC4 ORC6 ORMDL1 ORMDL2 ORMDL3 OS9 OSBP OSBP2 OSBPL10 OSBPL11 OSBPL1A OSBPL3 OSBPL5 OSBPL6 OSBPL7 OSBPL8 OSBPL9 OSCAR OSCP1
OSER1 OSER1-DT OSGEP OSGIN1 OSGIN2 OSMR OSR1 OSR2 OST4 OSTC OSTF1 OSTM1 OSTN OSTN-AS1 OTOA OTOG OTUB1 OTUB2 OTUD1 OTUD3 OTUD4 OTUD5 OTUD6B OTUD6B-AS1 OTUD7A
OTUD7B OTULIN OTULIN-DT OTULINL OTX1 OVCA2 OVOL1 OVOL2 OVOS2P OXCT1 OXCT2P1 OXLD1 OXNAD1 OXR1 OXSM OXSR1 OXTR P2RX2 P2RX4 P2RX5 P2RX5-TAX1BP3 P2RX6 P2RX7 P2RY2 P2RY6
